Gene set: Ganglioside GA2 (d18:1/16:0)
Species: Homo sapiens
Database: Harmonizome dataset HMDB Metabolites of Enzymes
Link: http://www.hmdb.ca/metabolites/HMDB04890
Set type: metabolite
Association: protein-metabolite associations by manual literature curation
Measurement: association by literature curation

Genes (10):
NEU4, HEXA, B4GALNT1, ST3GAL5, NEU2, GM2A, LCT, HEXB, GLB1, NEU1
